microRNA set: response to estrogen (GO:0043627)
Species: Mus musculus
Database: miEAA, GO Annotations indirect mature

microRNAs (84):
mmu-let-7b-5p, mmu-miR-1192, mmu-miR-122-5p, mmu-miR-124-3p, mmu-miR-125b-1-3p, mmu-miR-1264-3p, mmu-miR-129-5p, mmu-miR-132-3p, mmu-miR-136-5p, mmu-miR-140-5p, mmu-miR-141-3p, mmu-miR-145a-5p, mmu-miR-145b, mmu-miR-149-5p, mmu-miR-155-5p, mmu-miR-15a-5p, mmu-miR-17-5p, mmu-miR-181a-5p, mmu-miR-185-5p, mmu-miR-195a-5p, mmu-miR-199a-5p, mmu-miR-19b-3p, mmu-miR-1a-3p, mmu-miR-200a-3p, mmu-miR-200b-3p,
mmu-miR-203-3p, mmu-miR-203-5p, mmu-miR-20a-5p, mmu-miR-2136, mmu-miR-216a-5p, mmu-miR-23a-3p, mmu-miR-23b-3p, mmu-miR-24-3p, mmu-miR-26a-5p, mmu-miR-297a-5p, mmu-miR-297b-3p, mmu-miR-29b-3p, mmu-miR-301b-3p, mmu-miR-3065-5p, mmu-miR-31-5p, mmu-miR-324-3p, mmu-miR-329-3p, mmu-miR-335-3p, mmu-miR-340-5p, mmu-miR-344d-3p, mmu-miR-344e-3p, mmu-miR-34a-5p, mmu-miR-362-3p, mmu-miR-378a-3p, mmu-miR-410-3p,
mmu-miR-425-5p, mmu-miR-434-3p, mmu-miR-448-3p, mmu-miR-466a-3p, mmu-miR-466d-3p, mmu-miR-466d-5p, mmu-miR-466e-3p, mmu-miR-466f-3p, mmu-miR-466i-3p, mmu-miR-466i-5p, mmu-miR-466k, mmu-miR-466l-5p, mmu-miR-466n-3p, mmu-miR-466q, mmu-miR-467f, mmu-miR-467g, mmu-miR-495-3p, mmu-miR-511-3p, mmu-miR-541-5p, mmu-miR-590-3p, mmu-miR-669c-3p, mmu-miR-669h-3p, mmu-miR-669i, mmu-miR-669j, mmu-miR-669k-3p,
mmu-miR-669m-3p, mmu-miR-675-3p, mmu-miR-680, mmu-miR-690, mmu-miR-743a-3p, mmu-miR-743b-3p, mmu-miR-758-3p, mmu-miR-7b-5p, mmu-miR-9-5p
